Organism: Macaca mulatta
Source: Gene Ontology annotations
Aspect: biological process
Evidence codes: IBA biological aspect of ancestor

Genes annotated directly (1):
- GINS1 (GINS complex subunit 1): involved in, IBA

GO term: DNA strand elongation involved in mitotic DNA replication
Any DNA strand elongation involved in mitotic cell cycle DNA replication.
Identifier: GO:1902983
Synonyms: DNA strand elongation involved in mitotic cell cycle DNA replication
Parent terms: is a DNA strand elongation involved in nuclear cell cycle DNA replication; is a mitotic cell cycle process; part of mitotic DNA replication
